nonvalvular
Homo sapiens, Harmonizome dataset GeneRIF Biological Term Annotations

Set type: biological term
Association: gene-biological term associations from literature-supported statements describing functions of genes
Measurement: association by literature curation

Genes (12):
- CD40LG (CD40 ligand)
- CETP (cholesteryl ester transfer protein)
- CRP (C-reactive protein)
- F3 (coagulation factor III, tissue factor)
- GDF15 (growth differentiation factor 15)
- KCNE1 (potassium voltage-gated channel subfamily E regulatory subunit 1)
- MTHFR (methylenetetrahydrofolate reductase)
- MTR (5-methyltetrahydrofolate-homocysteine methyltransferase)
- NOS3 (nitric oxide synthase 3)
- NRG1 (neuregulin 1)
- SELP (selectin P)
- TNFSF10 (TNF superfamily member 10)
